microRNA set: negative regulation of vascular wound healing (GO:0061044)
Species: Mus musculus
Database: miEAA, GO Annotations indirect mature

microRNAs (35):
- mmu-miR-1894-3p
- mmu-miR-875-3p
- mmu-miR-1970
- mmu-miR-296-3p
- mmu-miR-30c-5p
- mmu-miR-125b-2-3p
- mmu-miR-30d-5p
- mmu-miR-297a-5p
- mmu-miR-15a-5p
- mmu-miR-298-5p
- mmu-miR-466m-3p
- mmu-miR-599
- mmu-miR-3470b
- mmu-miR-324-3p
- mmu-miR-466i-3p
- mmu-miR-320-3p
- mmu-miR-703
- mmu-miR-384-5p
- mmu-miR-19a-3p
- mmu-miR-297b-5p
- mmu-miR-224-5p
- mmu-miR-568
- mmu-miR-329-3p
- mmu-miR-297c-5p
- mmu-miR-30e-5p
- mmu-miR-664-3p
- mmu-miR-466o-3p
- mmu-miR-351-5p
- mmu-miR-1943-5p
- mmu-miR-125b-5p
- mmu-miR-362-3p
- mmu-miR-30b-5p
- mmu-miR-30a-5p
- mmu-miR-136-5p
- mmu-miR-466f-3p
